Gene set: PMC6338918 F1a
Species: Homo sapiens
Database: Enrichr library PFOCR Pathways 2023
Study: PMC6338918
Set type: genes read from a pathway figure of a published paper
Resource: https://pfocr.wikipathways.org/

Genes (19):
CLEC16A CPEB2 OGN TAS1R3 KIAA1217 SLC25A36 PLCL2 APP ETL4 HIVEP3 RUNX2 WNT6 GTF3C6 COL11A1 TENM1 SHOX2 OSTF1 NWD2 PRR12
